FDH-N/NRA iModulon
Escherichia coli K-12 MG1655, iModulonDB, dataset modulome

Regulator: NarL+Fnr
Function: Anaerobic growth on nitrate; formate-to-nitrate electron transfer via formate dehydrogenase N and nitrate reductase A
Category: Energy Metabolism
Overlap with the known regulon: precision 86%, recall 22%
Method: independent component analysis of an RNA expression compendium
Expression variance explained: 0.51%

Member genes:
- narK (b1223): nitrate:nitrite antiporter NarK [Inorganic ion transport and metabolism]
- narG (b1224): nitrate reductase A subunit alpha [Energy production and conversion]
- narH (b1225): nitrate reductase A subunit beta [Energy production and conversion]
- narJ (b1226): nitrate reductase 1 molybdenum cofactor assembly chaperone [Energy production and conversion]
- narI (b1227): nitrate reductase A subunit gamma [Energy production and conversion]
- ompW (b1256): outer membrane protein W [Cell wall/membrane/envelope biogenesis]
- fdnG (b1474): formate dehydrogenase N subunit alpha [Energy production and conversion]
- fdnH (b1475): formate dehydrogenase N subunit beta [Energy production and conversion]
- fdnI (b1476): formate dehydrogenase N subunit gamma [Energy production and conversion]
- yoaG (b1796): DUF1869 domain-containing protein YoaG [Function unknown]
- yeaR (b1797): DUF1971 domain-containing protein YeaR [Inorganic ion transport and metabolism]
- nirB (b3365): nitrite reductase catalytic subunit NirB [Energy production and conversion]
- nirD (b3366): nitrite reductase subunit NirD [Inorganic ion transport and metabolism]
- nirC (b3367): nitrite transporter NirC [Inorganic ion transport and metabolism]
